Kinase: CAMK2A (calcium/calmodulin dependent protein kinase II alpha)
Organism: Homo sapiens
Source: KEA3, mentha library
Content: binding partners from mentha

Interacting proteins (95):
- ATF1 (activating transcription factor 1)
- PSMC5 (proteasome 26S subunit, ATPase 5)
- KRTAP15-1 (keratin associated protein 15-1)
- NUFIP1 (nuclear FMR1 interacting protein 1)
- ARL3 (ARF like GTPase 3)
- RBPMS2 (RNA binding protein, mRNA processing factor 2)
- GRIN2B (glutamate ionotropic receptor NMDA type subunit 2B)
- ACTN4 (actinin alpha 4)
- GLB1L2 (galactosidase beta 1 like 2)
- TTC5 (tetratricopeptide repeat domain 5)
- RBM47 (RNA binding motif protein 47)
- KRTAP6-1 (keratin associated protein 6-1)
- CDC37 (cell division cycle 37, HSP90 cochaperone)
- DCTN1 (dynactin subunit 1)
- RAD23A (RAD23 nucleotide excision repair protein A)
- DLG3 (discs large MAGUK scaffold protein 3)
- RCHY1 (ring finger and CHY zinc finger domain containing 1)
- ARID5A (AT-rich interaction domain 5A)
- HSP90AB1 (heat shock protein 90 alpha family class B member 1)
- SMAD2 (SMAD family member 2)
- SMN2 (survival of motor neuron 2, centromeric)
- SOX5 (SRY-box transcription factor 5)
- KRT76 (keratin 76)
- ITGA2B (integrin subunit alpha 2b)
- KRTAP8-1 (keratin associated protein 8-1)
- HNRNPK (heterogeneous nuclear ribonucleoprotein K)
- CAMK2B (calcium/calmodulin dependent protein kinase II beta)
- KRTAP6-2 (keratin associated protein 6-2)
- NOS3 (nitric oxide synthase 3)
- DLG1 (discs large MAGUK scaffold protein 1)
- CYLD (CYLD lysine 63 deubiquitinase)
- PTTG1 (PTTG1 regulator of sister chromatid separation, securin)
- CDCA8 (cell division cycle associated 8)
- CREB1 (cAMP responsive element binding protein 1)
- LASP1 (LIM and SH3 protein 1)
- HDAC5 (histone deacetylase 5)
- TIAL1 (TIA1 cytotoxic granule associated RNA binding protein like 1)
- NR2F6 (nuclear receptor subfamily 2 group F member 6)
- HSP90AA1 (heat shock protein 90 alpha family class A member 1)
- YWHAB (tyrosine 3-monooxygenase/tryptophan 5-monooxygenase activation protein beta)
- KRTAP19-3 (keratin associated protein 19-3)
- TCAF1 (TRPM8 channel associated factor 1)
- RRP7A (ribosomal RNA processing 7 homolog A)
- KRT75 (keratin 75)
- KRTAP23-1 (keratin associated protein 23-1)
- CAMK2A (calcium/calmodulin dependent protein kinase II alpha)
- SLC6A3 (solute carrier family 6 member 3)
- GNAO1 (G protein subunit alpha o1)
- TSR2 (TSR2 ribosome maturation factor)
- AKT1 (AKT serine/threonine kinase 1)
- ARMC1 (armadillo repeat containing 1)
- RIMS1 (regulating synaptic membrane exocytosis 1)
- KRTAP19-7 (keratin associated protein 19-7)
- TFAP2D (transcription factor AP-2 delta)
- DAZAP2 (DAZ associated protein 2)
- FAM168A (family with sequence similarity 168 member A)
- RBPMS (RNA binding protein, mRNA processing factor)
- FKBP8 (FKBP prolyl isomerase 8)
- NTAQ1 (N-terminal glutamine amidase 1)
- RBFOX2 (RNA binding fox-1 homolog 2)
- ACTN1 (actinin alpha 1)
- RALYL (RALY RNA binding protein like)
- FAM168B (family with sequence similarity 168 member B)
- DGUOK (deoxyguanosine kinase)
- GRIA4 (glutamate ionotropic receptor AMPA type subunit 4)
- CHMP5 (charged multivesicular body protein 5)
- TAB2 (TGF-beta activated kinase 1 (MAP3K7) binding protein 2)
- ZMYM1 (zinc finger MYM-type containing 1)
- NINL (ninein like)
- DNAAF2 (dynein axonemal assembly factor 2)
- SPMIP9 (sperm microtubule inner protein 9)
- SSBP2 (single stranded DNA binding protein 2)
- HYAL3 (hyaluronidase 3)
- HAX1 (HCLS1 associated protein X-1)
- PRKN (parkin RBR E3 ubiquitin protein ligase)
- YWHAQ (tyrosine 3-monooxygenase/tryptophan 5-monooxygenase activation protein theta)
- DCTN2 (dynactin subunit 2)
- CDK5R1 (cyclin dependent kinase 5 regulatory subunit 1)
- PLCG1 (phospholipase C gamma 1)
- LENG8 (leukocyte receptor cluster member 8)
- CAMK2D (calcium/calmodulin dependent protein kinase II delta)
- NBEAL2 (neurobeachin like 2)
- VARS1 (valyl-tRNA synthetase 1)
- RHOXF2 (Rhox homeobox family member 2)
- SUOX (sulfite oxidase)
- SQSTM1 (sequestosome 1)
- KCNC1 (potassium voltage-gated channel subfamily C member 1)
- MRPL11 (mitochondrial ribosomal protein L11)
- PPM1F (protein phosphatase, Mg2+/Mn2+ dependent 1F)
- CAMK2G (calcium/calmodulin dependent protein kinase II gamma)
- GIT1 (GIT ArfGAP 1)
- DBNL (drebrin like)
- KRTAP19-5 (keratin associated protein 19-5)
- MAPT (microtubule associated protein tau)
- CALM3 (calmodulin 3)
